PMC9928584-41556 2022 1059 MOESM3 ESM.xlsx-Table 14-Supplementary Table 14 ETV6-activated Genes Defined By dTAG At 72 Hours ETV6
Homo sapiens, Enrichr library Rummagene transcription factors

Study: PMC9928584
Set type: gene sets mined from supplementary tables of open-access papers
Resource: https://rummagene.com/

Genes (535):
ABHD6, ACOT7, ACP3, ACP5, ACP6, ACSS1, ADCK2, ADCY3, ADCY7, ADGRG6, ADRB3, AFF1, AGPAT3, AK2, AK3, AK4, AK4P3, AKR1B1, ALDH4A1, ALK, AMIGO2, ANKRD40, ANKS6, ANO4, ANP32B,
ANTXR1, ANXA1, AOX1, APPL1, APRT, ARFGEF3, ARHGAP19, ARHGAP20, ARHGEF1, ARHGEF28, ARL6IP5, ARRDC4, ASB1, ATAD2, ATF5, ATF6, ATP11C, ATP1A1, ATP6V1C1, BATF3, BDH1, BEST1, BEX1, BEX2, BEX4,
BHLHE22, BMAL2, BMP6, BMPR1A, BRCA1, BRIP1, BTG2, C1QTNF1, C3, C5, CAB39, CACHD1, CALCRL, CAMK1G, CASP8, CASZ1, CCDC25, CCDC63, CCND1, CD1D, CDC42SE2, CDC45, CDCA7L, CDH8, CDK5RAP3,
CEBPB, CENPH, CENPM, CERK, CFL2, CGNL1, CGREF1, CHAF1A, CHAF1B, CHN2, CHORDC1, CHRAC1, CHRNA9, CHST10, CITED2, CLGN, CLIP1, CLMP, CLSPN, CLU, CLVS2, CNNM1, CNNM4, COL13A1, COLGALT2,
COPG2, COPS3, COPS6, CPNE4, CPSF3, CPSF7, CRABP1, CRLF3, CRYZ, CSRP1, CTSB, CTSC, CYC1, CYP26B1, CYP4F22, CYRIA, DAZAP2, DCC, DCTD, DDR1, DDX11, DDX11L8, DDX12P, DDX39A, DDX3X,
DEK, DEPDC1B, DGAT2, DGKD, DGLUCY, DHFR, DHFR2, DHRS3, DIS3L, DLC1, DLX5, DLX6, DNAJC12, DNMBP, DNMT1, DOCK9, DOK5, DPP9, DTNA, DTNBP1, DTWD2, DUSP3, DUSP5, DUT, E2F2,
EEF1B2, EEF2KMT, EFNB1, EIF3G, EIF4EBP2, ELN, ELOA, EMCN, EMG1, ENDOD1, ENO2, ENOX1, ENPP1, ENTPD6, EPB41, EPOR, ERC2, ERICH5, ESCO2, ETS2, EXOC6B, EYA4, F2RL2, FADS1, FADS3,
FAM124A, FAM13C, FAM234B, FAM86B1, FAM86B2, FAT3, FBL, FDX1, FEN1, FERMT2, FH, FLOT2, FNBP1, FOXD3, FOXRED1, FREM1, FSTL1, FTH1, FUT4, FZD1, FZD4, FZD7, GAL, GAMT, GATA2,
GATM, GCNT4, GEMIN5, GGA2, GHDC, GINS1, GINS2, GINS4, GLI3, GLIPR1, GLO1, GMNN, GNPAT, GNPDA1, GNPNAT1, GOLM1, GOT1, GPC4, GRAMD1B, GSTM4, GTPBP3, HAT1, HEBP1, HEG1, HELLS,
HES1, HEXB, HIPK2, HIVEP2, HJURP, HK1, HK2, HLCS, HMGA1, HMGB1, HMGN2, HMGN5, HNRNPA2B1, HNRNPA3, HOXD8, HS6ST2, HSP90AA1, HSP90AA4P, HSPH1, ID1, ID4, IFNLR1, IGF1, IGF2BP1, IGFBPL1,
IL31RA, IL7R, INSYN2B, INTS6, IPO5, IRF2BPL, ITGA1, ITM2A, ITPR3, ITPRID2, JADE1, JADE3, JCAD, JTB, KCNG1, KCTD12, KHK, KIF13B, KIF20B, KPNB1, KTN1, LACTB2, LAMB3, LAPTM4B, LARP6,
LAS1L, LBR, LIG1, LIMK2, LONRF1, LONRF2, LRFN2, LRIG1, LRRC20, LRRCC1, LSM5, LY96, MAB21L3, MACROH2A2, MAP2K3, MCEMP1, MCM2, MCM4, MCM5, MCM6, MCM7, MCTP1, MDFIC, MEA1, MEIS1,
METTL21A, MIF4GD, MIS18A, MLKL, MMP15, MSC, MSH6, MTUS1, MYH15, MYL12A, MYL12B, MYO1D, MYOM2, MYRF, NCAPG2, NCAPH, NDUFC1, NEDD4L, NEK3, NEU4, NEUROD6, NFKB2, NFKBIA, NIPAL3, NOS1AP,
NPR1, NR3C1, NR4A3, NSD2, NTN4, NUCKS1, NUDT1, NUDT15, NUDT21, NUP210, NUP50, OPA1, OSMR, OTUD3, PA2G4, PAM, PARP12, PARP4, PAX7, PCBD1, PCF11, PCLAF, PCNA, PCNP, PCNX1,
PDE3A, PDE8A, PDHB, PDP2, PDS5B, PEA15, PECR, PEG10, PGLYRP2, PGM2L1, PHLPP2, PHYHIPL, PKM, PKP1, PKP2, PM20D2, PMM1, PMPCB, PODXL2, POGLUT3, POLA2, POLE2, POLQ, POU3F1, POU3F2,
POU4F1, PPA1, PPFIA1, PPFIBP1, PPIF, PPP1CC, PRIM1, PRIMPOL, PRNP, PRRT4, PSAT1, PSIP1, PTGES3, PTGR3, PTPDC1, PTPRU, PXK, PYGL, RAB13, RAD51AP1, RAD51D, RAPGEF1, RASL10B, RASSF8, RB1,
RBM11, RFC2, RIF1, RIPOR3, RNASEH2B, RNF141, RPIA, RPP25L, RPS19, RRM2, RRP1B, RUVBL1, S100A6, S100PBP, SATB2, SCARA3, SCCPDH, SDC3, SDCBP, SDHD, SEMA6D, SERBP1, SERPINB8, SETBP1, SFT2D1,
SFXN1, SIX1, SIX4, SKA2, SLC18B1, SLC19A3, SLC1A3, SLC26A2, SLC2A14, SLC2A3, SLC30A3, SLC35F1, SLC35G1, SLC35G2, SLC39A1, SLC39A14, SLC41A1, SLC5A6, SLC7A1, SLC7A2, SLC9A7, SLCO5A1, SMC2, SMC4, SMC5,
SMIM20, SNAP23, SNX18, SOCS2, SORD, SPATS2L, SPOCK1, SPOP, SPRED1, SQOR, SRPX2, SSX2IP, STEAP3, STK24, STK3, STRADB, STX17, STXBP6, SUB1, SUMF2, SUMO3, SUSD1, SVIL, SYT12, SYT14,
SYTL4, TACC3, TADA3, TAF15, TAF9B, TAFA5, TBC1D15, TCOF1, TEDC2, TERF1, TFAM, TIAM1, TIMP3, TIPARP, TLCD3A, TM7SF3, TMBIM6, TMEM100, TMEM106C, TMEM14B, TMEM14C, TMEM14DP, TMEM14EP, TMEM161B, TMEM171,
TMEM62, TMEM70, TMEM87B, TMEM98, TMTC1, TMUB1, TRIM25, TRIM56, TRMT9B, TRPM8, TSNAX, TTC7B, TUBB6, TXLNG, TXNIP, TYSND1, UAP1, UBE2K, UBE3D, UHRF1, UNC5D, UNG, USB1, USP1, VGLL3,
VIM, WASF3, WT1, WWC1, XPO1, XRCC2, XRCC3, XRCC6, XYLB, ZNF704
